Organism: Homo sapiens
Source: Harmonizome dataset GO Molecular Function Annotations 2015
Set type: molecular function

Genes (1):
CTSL

Gene list: serpin family protein binding
Interacting selectively and non-covalently with any member of the serpin protein family (serine protease inhibitors or classified inhibitor family I4). Serpins are a broadly distributed family of protease inhibitors that use a conformational change to inhibit target enzymes. They are central in controlling many important proteolytic cascades. The majority of serpins inhibit serine proteases, but serpins that inhibit caspases and papain-like cysteine proteases have also been identified. Rarely, serpins perform a noninhibitory function; for example, several human serpins function as hormone transporters and certain serpins function as molecular chaperones or tumor suppressors. (Gene Ontology, GO_0097655)
Link: http://amigo.geneontology.org/amigo/term/GO:0097655
